Organism: Rattus norvegicus
Source: Rat Genome Database disease ontology annotations
Evidence codes: ISO sequence orthology

Genes annotated directly (1):
- Trappc4 (trafficking protein particle complex subunit 4): ISO from OMIM; ISO from ClinVar PMID:25741868

Disease: Neurodevelopmental Disorder with Epilepsy, Spasticity, and Brain Atrophy
An autosomal recessive disorder characterized by severely impaired global development apparent soon after birth. Affected individuals develop seizures in the first year of life and achieve almost no psychomotor progress, resulting in feeding difficulties and an inability to walk or speak. Other features include hypotonia, peripheral spasticity with contractures, cortical visual impairment, and dysmorphic features, including microcephaly.
Identifier: DOID:9006238
Synonyms: NEDESBA
Parent terms: is a microcephaly; is a epilepsy; is a Neurodevelopmental Disorders; is a Muscle Spasticity
